Xenogale naso: curated Gene Ontology annotations
Source: UniProt-GOA
Evidence codes: ISS sequence or structural similarity

mitochondrial inner membrane (cellular component, GO:0005743)
- MT-CYB (Cytochrome b): located in, ISS
